# 318 proteins up-regualated at 2h in SARS-CoV-2 infected cells from Bouhaddou et al. 2020

Organism: Homo sapiens
Source: Enrichr library COVID-19 Related Gene Sets 2021
Set type: gene sets from coronavirus studies: infection signatures, host interactors and screen hits
Resource: https://maayanlab.cloud/covid19/

Genes (313):
MTCL1 MYO18A KDM2A UTP20 KAT5 TLN1 CEBPZ MACF1 FBL AKAP10 PHIP PRPF6 SACK1D OGFR SLC26A6 HAVCR1 SURF2 MTOR LEO1 HIRIP3 SKP1 NFATC2IP IWS1 PDCD5 SH3KBP1
TAF12 KIAA1143 PPP6R3 TCP11L1 MNAT1 SF3B1 BRAF LIMCH1 SRSF9 CNOT12 TOP2A INTS10 MCM4 TTC7A STK24 RBM34 RANBP2 NPM1 SLC4A7 PRKAR2A TBC1D15 MAP2K3 PLEC CDC26 PDLIM7
TP53BP1 CCZ1 HELLS STK3 RNF213 PTK7 SUZ12 UBXN7 ALPL WDR91 KIF1A GNAS NMD3 USP39 ZBTB21 SLC4A4 BCKDHA CYBRD1 ARHGEF28 PITPNB PPM1B THRAP3 NSD3 TJP1 HNRNPUL1
SF3B2 SORT1 CTR9 NUP98 SLC18A3 ACIN1 MFAP1 DDX55 SUGP1 ARNT CHD1 GARS1 RBM15 CTNNA1 ITSN1 HDAC1 PYGL RANBP3 PSMA3 DENND4C DNMT1 BZW1 CLIP2 DCLK1 PGRMC1
UBE2O HSP90AB1 EFR3A SAC3D1 HERC2 GCFC2 CDK1 DDX18 CROCC ARHGAP1 ZDHHC23 CDH6 SAE1 LRCH4 SSRP1 HACE1 EEF2 POLR3E TASOR ZMYM2 PSMF1 SERBP1 SAP30 MOB1B PAK4
NIBAN1 EEPD1 ABCF1 ZMYND8 ZBTB7A WDR70 SMG8 SSB DPF2 AP3D1 NCOA5 RCAN1 VGF HNRNPA2B1 WWC1 TNFAIP1 DCBLD2 DDX24 ZFR RRP9 FRMD6 RPS6KA3 DOCK9 MCM7 SON
NCAPG TIMELESS UBR5 SPTAN1 PDCL3 EIF4B RBBP6 GBF1 PI4KA MPHOSPH10 ZNF22 RRP7A MYH9 FIP1L1 HUWE1 ATG2B RALY RBM8A AHNAK RABGAP1 NUCKS1 LAP3 VPS35 WDR13 PRKD2
OXSR1 SYNE2 MIB1 TNS3 PRP4K PEA15 PRKAA2 LSR PPIG SRSF10 HMGA1 MPHOSPH8 OSTF1 BCLAF1 UBE4B EIF5B WDR55 SRSF1 ARHGEF2 PHACTR1 PHKA1 HDAC2 H4C1 BAZ1B DPYSL2
CCAR2 DDX54 SRRM2 DTNB H2AX SRF SUPT6H HNRNPH1 FNDC3B SCAF1 GTF3C4 IQSEC1 WBP11 NUMA1 PRPSAP1 AKAP12 AKR1B1 FBXO10 NCBP1 SLC4A1AP CDC42BPB KDM3B PBRM1 IGF2R STOML2
SRSF12 DPYSL3 EIF2AK4 MATR3 TRIP12 TOR1AIP1 USP28 SLC16A1 DKC1 PAPOLG ACAT1 GPATCH8 SRP14 SRRM1 BAZ2A EIF3B CCNH PDS5B VIRMA WDFY3 CREB1 MDC1 SNIP1 ALDH1A1 RSF1
ILF3 STARD13 GPSM1 SLC20A1 CCZ1B STK4 VCL CLASP2 PID1 RB1 STK25 CCDC12 BYSL POLR2A BRD1 ANP32D EEF1G RBM17 ARRB1 PKP2 RETREG3 R3HDM1 FOXK1 PCBD1 NOP56
ELAC2 SEC16A CHD3 APC ATP13A3 EIF4G1 RRAS2 EPHA2 FASN PHF6 LARP7 PKM PPIL4 RBBP7 SPIRE2 LRWD1 HNRNPUL2 PACS1 SYTL4 CTSL ZC3H18 ARHGEF12 NAP1L4 ICE1 EZH2
MAP1B TXNL1 CPSF3 SAFB VCP FNBP1L FBXL20 RPL22L1 FLNB CTPS1 CD2AP SEPTIN2 CARHSP1
